Gene-disease associations from all sources, text mining included, DisGeNET
Organism: Homo sapiens
Each line gives the genes, then the name.

DES, ADAMTS1 -> Primary leiomyosarcoma
KRAS -> Primary low grade serous adenocarcinoma of ovary
RPSA -> Primary malignant neoplasm of endometrium
ADH1B, HLA-DQB1, KCNC4, WDFY3 -> Primary malignant neoplasm of lateral wall of oropharynx
EGFR -> Primary mucoepidermoid carcinoma of lung
IRF6 -> Primary papillary adenocarcinoma of lung
CD274 -> Primary pineal melanoma
IL1B, IL1RN, IL13, TNF, CLEC7A -> Primary pulmonary coccidioidomycosis
EFNB2 -> Primary pulmonary hypoplasia
TDRD1 -> Primary seminoma
BRCA1, BRCA2 -> Primary serous papillary carcinoma of peritoneum
NR0B1, COMT, CYP1A1, SLC26A8 -> Primary spermatogenic failure
POLA1 -> Primary syphilis
IL6, CXCL8, MPO, GCA -> Primary systemic vasculitis
CFTR, BRD2, MCM8, GPRC6A -> Primary testicular failure
IFNGR1 -> Primary tuberculosis
ZBTB20, BBOX1 -> Primrose syndrome
NOS3, MED23, ABCC9 -> Prinzmetal's variant angina
SCO1 -> Proctocolitis
APOE, IFNG, TNF -> Prodromal Period
HTR2A, LEP, USH1G -> Prodromal States
PNPT1, UNC80 -> Profound static encephalopathy
KIT, PRKAR1A -> Profuse pigmented skin lesions
LMNA -> Progeria Syndrome, Childhood-Onset
SLC25A24, SLC25A4, GPT, CXCL1 -> Progeroid Syndrome, Congenital, Petty Type
SNX3, MYH3, MYH8 -> Prognathism
CCDC170 -> Prognosis bad
ERBB2, PALB2 -> Prognostic Stage IA Breast Cancer AJCC v8
ERBB2, NCR1 -> Prognostic Stage IIIA Breast Cancer AJCC v8
TP53 -> Prognostic Stage IIIB Breast Cancer AJCC v8
MYC -> Progonoma
SLC1A2 -> Progressing stroke
EGFR, ERBB2, FUT4, STAT3 -> Progression of adenocarcinoma
IL19 -> Progression of rheumatoid arthritis
RRM2B -> Progressive External Ophthalmoplegia With Mitochondrial Dna Deletions, Autosomal Dominant, 5
POLG, SLC25A4, POLG2, RRM2B, TWNK -> Progressive External Ophthalmoplegia with Mitochondrial DNA Deletions, Autosomal Dominant, 1
SLC25A4 -> Progressive External Ophthalmoplegia with Mitochondrial DNA Deletions, Autosomal Dominant, 2
TWNK -> Progressive External Ophthalmoplegia with Mitochondrial DNA Deletions, Autosomal Dominant, 3
POLG2 -> Progressive External Ophthalmoplegia with Mitochondrial DNA Deletions, Autosomal Dominant, 4
TNNT2, PFHB2 -> Progressive Familial Heart Block, Type II
